# PMC5492501 F3

Organism: Homo sapiens
Source: Enrichr library PFOCR Pathways 2023
Set type: genes read from a pathway figure of a published paper
Resource: https://pfocr.wikipathways.org/

Genes (9):
PLCG1, LAT, LCK, MCU, MARCKS, FOS, ZAP70, APC, CD4

Study: PMC5492501
